Organism: Schizosaccharomyces pombe
Source: PomBase single-locus phenotype annotations

Genes whose perturbation gives this phenotype (3):
- rad51 (RecA family recombinase RAD51): rad51delta (deletion, Enzyme assay data) PMID:19037101
- rqh1 (RecQ type DNA helicase Rqh1): rqh1delta (deletion, Enzyme assay data) PMID:19037101
- sfr1 (DNA recombination mediator Sfr1): sfr1delta (deletion, Enzyme assay data) PMID:19037101

Phenotype: normal protein kinase activity during mitotic S phase during cellular response to DNA damage
A molecular function phenotype in which the observed rate of a protein kinase activity is normal (i.e. indistinguishable from wild type) during S phase of the mitotic cell cycle during a cellular response to DNA damage.
Identifier: FYPO:0004245
Parent terms: is a normal protein kinase activity
